# Tarlov Cysts

Organism: Homo sapiens
Source: Rat Genome Database disease ontology annotations
Evidence codes: IAGP association of genotype and phenotype

Perineurial cysts commonly found in the SACRAL REGION. They arise from the PERINEURIUM membrane within the SPINAL NERVE ROOTS. The distinctive feature of the cysts is the presence of spinal nerve root fibers within the cyst wall, or the cyst cavity itself.

Genes annotated directly (1):
- UTP20 (UTP20 small subunit processome component): IAGP from ClinVar PMID:25741868

Identifier: DOID:9000482
Synonyms: Perineural Cyst; Perineural Cysts; Perineurial Cyst; Perineurial Cysts; Sacral Perineural Cyst; Sacral Perineural Cysts
Parent terms: is a peripheral nervous system disease; is a Cysts
